Organism: Mus musculus
Source: Alliance of Genome Resources disease annotations
Evidence codes: IEA electronic annotation

Associated genes (3):
- Rps6ka1 (ribosomal protein S6 kinase A1): implicated via orthology, IEA based on RPS6KA1 (Hsa)
- Ank3 (ankyrin 3, epithelial): implicated via orthology, IEA based on ANK3 (Hsa)
- Arhgef10 (Rho guanine nucleotide exchange factor 10): implicated via orthology, IEA based on ARHGEF10 (Hsa)

Disease: alcohol-related birth defects
A fetal alcohol spectrum disorder that results in damage to organs, bones, or muscles due to prenatal alcohol exposure.
Identifier: DOID:0050668
Synonyms: alcohol fetopathy; alcohol-related birth defect; ARBD
Parent terms: is a fetal alcohol spectrum disorder
